Pathway: salvage pathways of pyrimidine ribonucleotides
Species: Saccharomyces cerevisiae
Database: YeastCyc, ConsensusPathDB

Genes (7):
- URH1 (trifunctional uridine nucleosidase/nicotinamide riboside hydrolase/nicotinic acid riboside hydrolase)
- URA6 (bifunctional uridylate/adenylate kinase)
- FUR1 (uracil phosphoribosyltransferase)
- DAS2 (putative uridine kinase DAS2)
- CDD1 (cytidine deaminase)
- YNK1 (nucleoside diphosphate kinase)
- FCY1 (cytosine deaminase)
